GOMF_POTASSIUM_CHANNEL_ACTIVATOR_ACTIVITY
Mus musculus, MSigDB 2026.2.Mm, GO molecular function

potassium channel activator activity

Exact source: GO:0099104

Members (12):
Abcc9 Akap9 Akt1 Ank2 Fhl1 Gnao1 Gnb1 Gng2 Lrrc26 Lrrc38 Lrrc52 Lrrc55
